# abnormal dendritic cell morphology

Organism: Mus musculus (genes given as human orthologs)
Source: Harmonizome dataset MPO Gene-Phenotype Associations
Set type: phenotype
Association: gene-phenotype associations from phenotyping studies of knockout mice
Measurement: association by various assays depending on phenotype

any structural anomaly of a cell of hematopoietic origin, typically resident in particular tissues, specialized in the uptake, processing, and transport of antigens to lymph nodes for the purpose of stimulating an immune response via T cell activation (Mammalian Phenotype Ontology, MP_0005461)

Genes (88):
ABCG1, ADA, AHR, AIRE, AZI2, BATF3, BCL11A, BCL3, CAMP, CCL13, CCR6, CCR7, CD207, CD83, CD8A, CD8B, CIITA, CLEC10A, CLEC4D, CLEC4E, CSF1, CSF1R, CX3CR1, F2RL1, FCER1G,
FCGR1A, FLT3, FLT3LG, FOXP3, FPR2, GPR183, IGHM, IKZF1, IL10, IL13, IL15, IL18, IL1RN, IL2RG, IL34, IL4, INPP5D, IRF4, ITGB2, ITGB6, JAK3, LAIR1, LILRB3, MAP3K14, MARCHF1,
MAVS, MMP9, MYCL, MYD88, NFKB1, NFKB2, NLRP10, OXSR1, PLA2G2D, PLCG2, PTPN22, PTPRC, RELB, RFX5, RRAS2, RUNX3, SPP1, SPPL2A, STAT2, STK4, TCF3, TGFB1, TIPE2, TLR8, TNF,
TNFSF11, TNFSF15, TRAF3IP2, TRAF6, TRPM4, TYROBP, UACA, UNC93B1, VDR, WAS, XCL1, XCR1, ZBTB46

Link: http://www.informatics.jax.org/searches/Phat.cgi?id=MP:0005461
